# C3 vertebra

Organism: Mus musculus
Source: Alliance of Genome Resources curated wild-type expression
Aspect: anatomical structure

Genes expressed here (2):
- Col1a1 (collagen, type I, alpha 1): (TS26, RNA in situ) PMID:8204907
- Col2a1 (collagen, type II, alpha 1): (TS26, RNA in situ) PMID:8204907; (TS23, RNA in situ) PMID:8405667

Identifier: EMAPA:19433
Parent terms: part of cervical vertebra
